Disease: mitochondrial DNA depletion syndrome 9
Species: Homo sapiens
Database: Rat Genome Database disease ontology annotations
Description: A mitochondrial DNA depletion syndrome that is characterized by infantile onset of hypotonia, lactic acidosis, severe psychomotor retardation, progressive neurologic deterioration, and excretion of methylmalonic acid, and has material basis in autosomal recessive inheritance of homozygous or compound heterozygous mutation in the alpha subunit of the succinate-CoA ligase gene on chromosome 2p11.
Identifier: DOID:0080128
Synonyms: fatal infantile lactic acidosis; Mitochondrial DNA Depletion Syndrome 9 (Encephalomyopathic Type with Methylmalonic Aciduria); mitochondrial DNA depletion syndrome 9 (encephalomyopathic with methylmalonic aciduria); MTDPS9; SUCLG1-RELATED CONDITION
Parent terms: is a autosomal recessive disease; is a mitochondrial DNA depletion syndrome; is a lactic acidosis; is a Succinate-Coa Ligase Deficiency
Evidence codes: IAGP association of genotype and phenotype

Genes annotated directly (2):
- SUCLG1 (succinate-CoA ligase GDP/ADP-forming subunit alpha): IAGP from ClinVar; IAGP from OMIM; IAGP from ClinVar PMID:16199547; 8 more
- SUCLG2 (succinate-CoA ligase GDP-forming subunit beta): IAGP from ClinVar PMID:28492532
